Disease: hyperthyroxinemia
Species: Homo sapiens
Database: Alliance of Genome Resources disease annotations
Description: A thyroid gland disease that is characterized by elevated thyroxine levels in the blood.
Identifier: DOID:2855
Synonyms: hyperthyroxinemias
Parent terms: is a thyroid gland disease
Child terms with annotated genes: dystransthyretinemic hyperthyroxinemia (1); thyroid hormone resistance syndrome (3)
Evidence codes: IAGP association of genotype and phenotype; IDA direct assay; IEP expression pattern

Associated genes (1):
- ALB (albumin): implicated, IAGP PMID:8048949; IDA PMID:3129213; IAGP | marker, IEP PMID:19844712

Further genes annotated to more specific terms (4):
NCOA1, THRA, THRB, TTR
